# C7orf25

Organism: Homo sapiens
Source: miEAA, NPInter mature

microRNAs (33):
- hsa-miR-92b-3p
- hsa-miR-30c-2-3p
- hsa-miR-1255a
- hsa-miR-218-1-3p
- hsa-miR-100-3p
- hsa-miR-942-5p
- hsa-miR-3192-5p
- hsa-miR-92a-1-5p
- hsa-miR-3122
- hsa-miR-30c-1-3p
- hsa-miR-25-3p
- hsa-miR-2116-3p
- hsa-miR-520f-3p
- hsa-miR-1321
- hsa-miR-934
- hsa-miR-3166
- hsa-miR-363-3p
- hsa-miR-618
- hsa-miR-149-3p
- hsa-miR-636
- hsa-miR-377-3p
- hsa-miR-1324
- hsa-miR-367-3p
- hsa-miR-182-3p
- hsa-miR-671-3p
- hsa-miR-30b-3p
- hsa-miR-4325
- hsa-miR-581
- hsa-miR-29b-1-5p
- hsa-miR-154-3p
- hsa-miR-1255b-5p
- hsa-miR-921
- hsa-miR-32-3p
